E2F6 (E2F transcription factor 6)
Homo sapiens, ChEA3 tissue library, endocrine glands

Content: genes co-expressed with the factor in samples of this tissue

Co-expressed genes (300):
HNRNPA1P26 SPDYE12 RP11-546B8.1 BCL2L12 PHF7 ADRA1D C2orf78 RP11-455B2.9 CFC1B IGLV3-15 RP11-361M4.1 NLRP2B CFC1 THA1P RPL36P18 MTND4P26 SPRN AC005722.4 FUNDC2P2 RPL3P5 TBC1D25 GABRG2 PCDHGA3 DHRS4L1 MTHFD1P1
RASA4CP HMGB1P10 RPL7AP26 CCNB3 CLCN3P1 HOXC4 PABPC1L2A STOML2 FRG1JP MTCO1P18 OR5BK1P HSPD1P2 H3C9P MTCO1P15 LRRIQ3 LRWD1 TUBA4B VRTN SERBP1P5 SPDYE11 RPSAP11 SNTG2 CENPP RP11-193H5.7 AC007318.5
ZDHHC19 CELA2B SIRT5 RASA4DP RP11-174O3.1 AP000344.4 TTLL6 PSMC3IP TRIM21 FABP7 SPDYE15 RPL7P8 MTND1P15 NOS2P3 RPS10P2 ADORA2A OSR1 TBX18 PNOC TK1 B3GNT6 NLRP11 TRPM1 RASIP1 XKRX
ORC3 CEP15 ZNF671 SAYSD1 C1QTNF4 BPI TMPRSS11BNL EIF3FP3 USP2 HOXD8 RP11-500M8.7 GUSBP5 UQCC4 TIMM10 ABCC2 SLC13A3 PRXL2B PABPC1P11 AGAP14P SLC25A41 NIP7 ZNF764 PZP2P SHLD1 BTF3P2
PCIF1 MED31 AC009133.22 TSPYL3 SIAH3 STAMBP MTND4P16 CSPG4P13 CIDECP1 GLRX3 RP11-1023L17.2 AC073264.10 MYL12AP1 HSD17B8 MTCO1P42 RFNG PNMA8B PDZD4 MRPS18B MRPL2 CFAP107 STKLD1 MZF1 TXK AC000089.3
FBXO31 MRM3 FLYWCH2 PCED1A HDAC11 SEC63P1 CCDC60 SDR42E2 GOLGA7B RP11-864N7.2 TSGA13 MTG1 POLR2H VPS33A PCDHGB8P MRPL11 RANP6 VIPAS39 CHRM5 PHF21B POLR3C PPIAP29 PAF1 RPL7P32 OAF
CHTF8P1 DLGAP3 ZFP1 HSBP1L1 ELP5 COL9A1 RPAP1 RPL7P50 SDSL RP11-69M1.4 RPL7AP34 SPACA7 TWNK MINDY3 GDF5-AS1 TOR1A RPL3P1 CHID1 SMG1P7 NFYB TREX2 PLA2G4B ASAH2B PTMAP5 UEVLD
AC006011.4 BARX2 RBM34 PIGY C6orf163 TBC1D20 ARGFXP2 SLC7A9 MED10 NT5M SPDYE3 TMEM52B SMYD2 NAA16 UBL4A NPR2 LRRC56 DUS3L SMIM20 UFSP2 PTGER1 ZNF277 HTR7 FRG1HP TUSC2
ARMCX7P BRICD5 MTPAP WIPI2 EIF5AP2 WDR3 MUC2 DNPH1 SHC4 POC5 CTC-232H10.1 SS18L2 FAM86EP RP11-208P4.1 RP11-234B24.6 TTC12 MRGBP RND1 RHOD PSMB9 RUMY3 NUBP2 WDR70 BCL3 RPS16P9
WNT4 MRPL55 BOLL RP11-69L16.5 HRH4 MPC1 ZNF365 URGCP-MRPS24 APPBP2 CYP4F62P ZFP37 CATSPER2P1 KIAA1958 PJA1 AC012454.4 PRDX3P2 GTF2H2B MLST8 HAUS4 CDH12 TIMM29 AC027612.6 BCAS2 IFT25 ZNF717
PFDN2 PIP5KL1 FIBP RNF40 ASL SLC27A3 RP11-762I7.5 LSM10 RP1-40G4P.1 C1orf122 RPL23AP7 RBM38 MTM1 SHISA6 UPK1B SARNP RPF1 DTX2 MS4A2 LENG1 NFS1 DNAJA3 POLR2L HYAL1 LARP4
RRP7BP GGT6 EEF1A1P3 RP3-476K8.4 CNTNAP3 SLC6A14 DNAH10OS PTMAP4 MRPL53 GVQW1 CTD-2616J11.11 ZCWPW2 STRA13 CHRNE HINT2 VSX1 AC074019.2 BMP3 COPS6 PLEKHA6 SLC25A30 RP11-3K16.1 SLC25A10 NDUFAF5 PMPCB
